Organism: Mus musculus
Source: Enrichr library MGI Mammalian Phenotype 2017
Set type: genes associated with a phenotype

Genes (12):
Fgfr1 Myoz1 Hoxa10 Pcsk5 Acvr2b Cxcr2 Npr3 Dscc1 Rpl38 Setd5 Oas1b Gdf11

Set: MP:0004651 increased thoracic vertebrae number
